pronuclear envelope defective early emb WBPhenotype:0001030
Caenorhabditis elegans, WormEnrichr library Phenotypes WormBase 2018

Set type: genes associated with a phenotype

Genes (10):
- npp-7 (RanBP2-type domain-containing protein)
- tag-342 (transcription initiation factor TFIID subunit 13 family protein)
- baf-1 (Barrier-to-autointegration factor 1)
- npp-11 (Nsp1_C domain-containing protein)
- ima-2 (Importin subunit alpha-2)
- npp-6 (NUP160 middle TPR domain-containing protein)
- xpo-2 (Exportin-2;Exportin-2 C-terminal domain-containing protein)
- vrk-1 (Serine/threonine-protein kinase VRK1)
- lmn-1 (Lamin-1)
- ran-4 (putative nuclear transport factor 2)
